Organism: Homo sapiens
Source: Probes & Drugs

Targets (18):
- CDC42BPA (CDC42 binding protein kinase alpha): inhibitor; biochemical pActivity 6.18
- CDC42BPB (CDC42 binding protein kinase beta): inhibitor; biochemical pActivity 6.76
- CDC42BPG (CDC42 binding protein kinase gamma): inhibitor; biochemical pActivity 5.85
- CIT (citron rho-interacting serine/threonine kinase): inhibitor; biochemical pActivity 5.81
- GSK3A (glycogen synthase kinase 3 alpha): inhibitor; biochemical pActivity 6.47
- GSK3B (glycogen synthase kinase 3 beta): inhibitor; biochemical pActivity 6.3
- LATS1 (large tumor suppressor kinase 1): inhibitor; biochemical pActivity 6.86
- MELK (maternal embryonic leucine zipper kinase): inhibitor; biochemical pActivity 5.75
- PIM2 (Pim-2 proto-oncogene, serine/threonine kinase): inhibitor; biochemical pActivity 5.72
- PKN1 (protein kinase N1): inhibitor; biochemical pActivity 6.15
- PKN2 (protein kinase N2): inhibitor; biochemical pActivity 6.93
- PKN3 (protein kinase N3): inhibitor; biochemical pActivity 6.6
- PRKCD (protein kinase C delta): inhibitor; biochemical pActivity 6.05
- PRKCI (protein kinase C iota): inhibitor; biochemical pActivity 5.72
- ROCK1 (Rho associated coiled-coil containing protein kinase 1): inhibitor; biochemical pActivity 7.79
- ROCK2 (Rho associated coiled-coil containing protein kinase 2): inhibitor; biochemical pActivity 7.89
- RPS6KA5 (ribosomal protein S6 kinase A5): biochemical pActivity 8.4
- RPS6KB1 (ribosomal protein S6 kinase B1): inhibitor; biochemical pActivity 5.95

Compound: SB-750140
